# delta-catenin binding (GO:0070097)

Organism: Homo sapiens
Source: miEAA, GO Annotations indirect mature

microRNAs (105):
- hsa-miR-5006-3p
- hsa-miR-193b-3p
- hsa-miR-331-3p
- hsa-miR-6832-3p
- hsa-miR-4280
- hsa-miR-638
- hsa-miR-34c-5p
- hsa-miR-4297
- hsa-miR-708-5p
- hsa-miR-5007-5p
- hsa-miR-7106-3p
- hsa-miR-190a-3p
- hsa-miR-6768-5p
- hsa-miR-4672
- hsa-miR-4311
- hsa-miR-3139
- hsa-miR-449a
- hsa-miR-4494
- hsa-miR-5581-5p
- hsa-miR-155-5p
- hsa-miR-548au-3p
- hsa-miR-4755-5p
- hsa-miR-3149
- hsa-miR-5011-5p
- hsa-miR-124-3p
- hsa-miR-6501-3p
- hsa-miR-4753-3p
- hsa-miR-204-5p
- hsa-miR-4633-3p
- hsa-miR-4773
- hsa-miR-592
- hsa-miR-664a-3p
- hsa-miR-4322
- hsa-miR-299-3p
- hsa-miR-449b-5p
- hsa-miR-142-3p
- hsa-miR-26b-5p
- hsa-miR-515-3p
- hsa-miR-505-3p
- hsa-miR-2278
- hsa-miR-215-5p
- hsa-miR-4265
- hsa-miR-627-3p
- hsa-miR-376a-5p
- hsa-miR-4766-3p
- hsa-miR-10a-5p
- hsa-miR-6836-5p
- hsa-miR-211-5p
- hsa-miR-4789-5p
- hsa-miR-335-5p
- hsa-miR-597-5p
- hsa-miR-190b-5p
- hsa-miR-15a-5p
- hsa-miR-205-5p
- hsa-miR-936
- hsa-miR-190a-5p
- hsa-miR-197-3p
- hsa-miR-28-5p
- hsa-miR-15b-5p
- hsa-miR-4296
- hsa-miR-328-3p
- hsa-miR-27b-5p
- hsa-miR-6516-3p
- hsa-miR-3158-3p
- hsa-miR-583
- hsa-miR-195-5p
- hsa-miR-6747-3p
- hsa-miR-548c-3p
- hsa-miR-3928-3p
- hsa-miR-16-5p
- hsa-miR-6500-5p
- hsa-miR-4524b-3p
- hsa-miR-6132
- hsa-miR-6809-3p
- hsa-miR-122b-5p
- hsa-miR-6721-5p
- hsa-miR-31-5p
- hsa-miR-27a-5p
- hsa-miR-128-3p
- hsa-miR-376a-2-5p
- hsa-miR-34a-5p
- hsa-miR-92a-3p
- hsa-miR-4266
- hsa-miR-6874-5p
- hsa-miR-6852-3p
- hsa-miR-6736-3p
- hsa-miR-6510-5p
- hsa-miR-630
- hsa-miR-623
- hsa-miR-10b-5p
- hsa-miR-511-3p
- hsa-miR-891a-3p
- hsa-miR-1277-5p
- hsa-miR-186-3p
- hsa-miR-32-5p
- hsa-miR-103a-2-5p
- hsa-miR-499b-5p
- hsa-miR-29a-5p
- hsa-miR-3909
- hsa-miR-7702
- hsa-miR-92b-3p
- hsa-miR-3688-5p
- hsa-miR-1276
- hsa-miR-4738-3p
- hsa-miR-1303
